microRNA set: NONHSAG033244
Species: Homo sapiens
Database: miEAA, NPInter mature

microRNAs (20):
hsa-miR-125a-3p, hsa-miR-1324, hsa-miR-154-3p, hsa-miR-18a-3p, hsa-miR-18b-5p, hsa-miR-218-1-3p, hsa-miR-218-2-3p, hsa-miR-3180-3p, hsa-miR-330-3p, hsa-miR-374c-5p, hsa-miR-376a-3p, hsa-miR-376b-3p, hsa-miR-382-5p, hsa-miR-487a-3p, hsa-miR-520a-3p, hsa-miR-525-3p, hsa-miR-589-3p, hsa-miR-655-3p, hsa-miR-766-3p, hsa-miR-873-3p
